Compound: Sodium dodecyl sulfate
Species: Homo sapiens
Database: DSigDB
Evidence: PubChem bioassay activity

Targets (5):
- VDR (vitamin D receptor): Ratio Potency (uM) 29.7324 uM; Potency 44.6684 uM
- PPARG (peroxisome proliferator activated receptor gamma)
- PPARD (peroxisome proliferator activated receptor delta): Ratio Potency (uM) 52.1165 uM; Ratio Potency (uM) 57.0904 uM
- USP1 (ubiquitin specific peptidase 1): Potency 79.4328 uM
- NR1H4 (nuclear receptor subfamily 1 group H member 4)
